Gene set: Cystic kidney
Species: Homo sapiens
Database: Enrichr library DisGeNET
Set type: genes associated with a disease
Resource: https://www.disgenet.org

Genes (89):
ADCY6 AHI1 ANKS6 ARF4 B9D2 BBS10 BBS2 BBS4 BICC1 BUB1B CC2D2A CEP290 COL4A1 CUX1 CWC27 CYS1 DHCR7 DNAAF1 DNM2 EPHB4 FAT4 FLCN FLNB GLI3 GLIS3
GLS GPC3 GPC4 GPSM1 HSD17B4 IFT140 IFT80 IFT88 INS INVS LAMA5 LOC100506248 LZTFL1 MAPKBP1 MKKS NEK8 NOTCH2 NPHP3 OFD1 PAX2 PEX1 PEX2 PEX6 PIGT PKD1
PKD2 PKHD1 PMM2 POC1B POMT2 PRKCSH PRKD1 PTMA PTMAP4 PUF60 RAD51C REN RMND1 RNASEH2C RNU4ATAC ROBO1 RPGRIP1L SCLT1 SDCCAG8 SEC61A1 SEC63 SLC41A1 SLIT2 SNRPB STX11
TFAP2A TMEM216 TMEM231 TMEM237 TMEM260 TMEM67 TSC1 TSC2 VHL WDR35 YAP1 YY1AP1 ZMYND10 ZNF148
